Relations of Homo sapiens FAM131A in curated interaction databases, through Pathway Commons

FAM131A interacts with ELAVL1 (BioGRID) [PMID 19322201]; HNRNPH1 (BioGRID) [PMID 26760575]; IDH1 (IntAct/BioGRID) [PMID 27229929]; PHYHIP (IntAct/BioGRID/HPRD) [PMID 16169070]; TRIM25 (BioGRID) [PMID 29117863].